Organism: Rattus norvegicus
Source: Gene Ontology annotations
Aspect: molecular function
Evidence codes: IBA biological aspect of ancestor; IEA electronic annotation; ISO sequence orthology; ISS sequence or structural similarity

Genes annotated directly (1):
- Galm (galactose mutarotase): enables, IEA; ISS; IBA; ISO

GO term: aldose 1-epimerase activity
Catalysis of the reaction: alpha-D-glucose = beta-D-glucose. Also acts on L-arabinose, D-xylose, D-galactose, maltose and lactose.
Identifier: GO:0004034
Parent terms: is a racemase and epimerase activity, acting on carbohydrates and derivatives
